Disease: osteogenesis imperfecta type 10
Species: Homo sapiens
Database: GenCC gene-disease validity submissions
Identifier: MONDO:0013459

Genes (1):
- SERPINH1 (serpin family H member 1): moderate (autosomal recessive, Ambry Genetics); strong (autosomal recessive, Labcorp Genetics (formerly Invitae)) PMID:10995453 PMID:20188343; strong (autosomal recessive, PanelApp Australia) PMID:20188343 PMID:25510505
